# neurotransmitter receptor cycle

Organism: Bos taurus
Source: Gene Ontology annotations
Aspect: biological process
Evidence codes: IEA electronic annotation

The process during which neurotransmitter receptors, anchored in some region of the synaptic membrane, are recycled via the endosome. This cycle includes release from anchoring, diffusion in the synaptic membrane to an endocytic region, endocytosis, transport to the endosome, recycling in the endosome, transport back the synaptic membrane and subsequent anchoring (trapping).

Genes annotated directly (1):
- NSG1 (neuronal vesicle trafficking associated 1): involved in, IEA

Further genes annotated to more specific terms (1):
NSG2

Identifier: GO:0099627
Parent terms: is a neurotransmitter receptor transport
Child terms with annotated genes: postsynaptic neurotransmitter receptor cycle (1)
